# MG(0:0/18:3(9Z,12Z,15Z)/0:0)

Organism: Homo sapiens
Source: Harmonizome dataset HMDB Metabolites of Enzymes
Set type: metabolite
Association: protein-metabolite associations by manual literature curation
Measurement: association by literature curation

Genes (8):
AGK, ACP6, MOGAT1, LIPE, MGLL, ENPP6, MOGAT2, MOGAT3

Link: http://www.hmdb.ca/metabolites/HMDB11540
